CRYBA1 (Homo sapiens): relations recorded in curated interaction databases

CRYBA1 interacts with ARID5A (IntAct/BioGRID) [PMID 32296183]; BANF2 (IntAct/BioGRID) [PMID 32296183]; CELF6 (IntAct/BioGRID) [PMID 32296183]; CERK (IntAct/BioGRID) [PMID 32296183]; CHCHD2 (IntAct/BioGRID) [PMID 32296183]; CRYAA (BioGRID) [PMID 19401464, 26657544]; CRYAB (IntAct/BioGRID) [PMID 17046756, 19401464]; CRYBB1 (IntAct/BioGRID/HPRD) [PMID 17662718, 21516116, 25416956, 25910212]; CRYBB2 (IntAct/BioGRID/HPRD) [PMID 17662718, 32296183]; CRYBB3 (IntAct/BioGRID/HPRD) [PMID 17662718, 25416956, 32296183]; CYSRT1 (IntAct/BioGRID) [PMID 32296183]; FOXH1 (IntAct/BioGRID) [PMID 32296183]; HOXC8 (IntAct/BioGRID) [PMID 32296183]; KRTAP11-1 (IntAct/BioGRID) [PMID 32296183]; KRTAP13-2 (IntAct/BioGRID) [PMID 32296183]; KRTAP13-3 (IntAct/BioGRID) [PMID 32296183]; LASP1 (IntAct/BioGRID) [PMID 32296183]; NOXA1 (IntAct/BioGRID) [PMID 32296183]; PLEKHF2 (IntAct/BioGRID) [PMID 32296183]; PROP1 (IntAct/BioGRID) [PMID 32296183]; RBPMS (IntAct/BioGRID) [PMID 25416956]; RHOXF2 (IntAct/BioGRID) [PMID 25416956]; VAC14 (IntAct/BioGRID) [PMID 32296183]; YPEL3 (BioGRID) [PMID 32296183].